Organism: Xenopus tropicalis
Source: Alliance of Genome Resources disease annotations
Evidence codes: IEA electronic annotation

Associated genes (1):
- cfap58 (cilia and flagella associated protein 58): implicated via orthology, IEA based on CFAP58 (Hsa)

Disease: spermatogenic failure 49
A spermatogenic failure characterized by multiple morphologic abnormalities of the sperm flagella resulting in markedly reduced or no progressive motility that has material basis in homozygous or compound heterozygous mutation in the CFAP58 gene on chromosome 10q25.1.
Identifier: DOID:0112271
Synonyms: CFAP58-RELATED DISORDER; SPGF49
Parent terms: is a autosomal recessive disease; is a spermatogenic failure
